1-phosphatidylinositol-5-kinase activity
Sus scrofa, Gene Ontology annotations

Catalysis of the reaction: a 1-phosphatidyl-1D-myo-inositol + ATP = a 1-phosphatidyl-1D-myo-inositol 5-phosphate + ADP + H+.

Identifier: GO:0052810
Synonyms: 1-phosphatidylinositol 5-kinase activity
Parent terms: is a phosphatidylinositol kinase activity
Aspect: molecular function
Evidence codes: IBA biological aspect of ancestor; IEA electronic annotation

Genes annotated directly (1):
- PIKFYVE (phosphoinositide kinase, FYVE-type zinc finger containing): enables, IBA; IEA
